Organism: Homo sapiens
Source: Rat Genome Database disease ontology annotations
Evidence codes: IAGP association of genotype and phenotype

Genes annotated directly (1):
- VCP (valosin containing protein): IAGP from ClinVar; IAGP from OMIM; IAGP from ClinVar PMID:15034582; 14 more

Disease: frontotemporal dementia and/or amyotrophic lateral sclerosis 6
An amyotrophic lateral sclerosis that has material basis in mutation in the VCP gene on chromosome 9p13.
Identifier: DOID:0060205
Synonyms: ALS14; amyotrophic lateral sclerosis 14; amyotrophic lateral sclerosis 14, with or without frontotemporal dementia; amyotrophic lateral sclerosis 14 without frontotemporal dementia; amyotrophic lateral sclerosis type 14; amyotrophic lateral sclerosis, with or without frontotemporal dementia
Parent terms: is a Frontotemporal Dementia and/or Amyotrophic Lateral Sclerosis
